Organism: Homo sapiens
Source: ChEA3 tissue library, cervix
Content: genes co-expressed with the factor in samples of this tissue

Co-expressed genes (300):
NAPA, LMNA, HSPB1, CIC, GNAI2, GPC1, ARHGAP23, SCAF1, ZNF428, MEX3D, PLXNB3, GNA11, SPSB1, KHSRP, MAPKAPK2, CTBP1, SNRNP70, CTSD, PTMS, GTPBP6, ARHGEF1, CSNK1G2, USF2, ZNF787, ACTN4,
GNB2, FOXQ1, FBRS, MXD4, SH3GL1, SSNA1, BICRA, PRR12, NELFB, GIPC1, PGAP3, HPCAL1, NOTCH3, LASP1, TGFB1, LY6E, KEAP1, NIBAN2, RBM42, MZT2B, MEF2D, STRN4, RAB35, PML, ZNF865,
TOLLIP, RAB11B, FLOT2, PIP5K1C, CXXC5, MOB2, ARF1, VPS37C, ARHGAP1, WDR1, SHISA5, INAFM1, NHERF2, CAVIN3, SEPTIN9, SCAND1, RAPGEF1, A4GALT, U2AF2, UBXN6, AP2A1, HS6ST1, CLPTM1, GGT7, NECTIN2,
PPP2R1A, FAM89B, EHD2, CEBPD, NCOR2, G6PD, DAB2IP, RALY, FCRL6, UBA7, ZBTB7B, RP11-686D22.10, ECE1, MINK1, EEIG1, SQSTM1, PFN1, TLN1, TNRC18, RPL8, DYRK1B, FKBP8, ARPC4, NUCB1, CADM4,
VEGFB, OR2I1, TTYH3, ZNF503, PHC2, AMN, PITX1, RING1, COPE, CYB5R3, CEP170B, DAP, NFIC, TBC1D13, SIGLEC1, C1QC, PDLIM7, LDOC1, KLF16, MTSS2, ARHGDIA, PHETA2, WNT7B, GUK1, EPS8L1,
TADA3, TMEM109, PTOV1, CHLSN, RXRA, HSPG2, H3C11, SOX21, RAPGEFL1, NCDN, RANBP3, CDKN1A, CTDSP2, CDC42EP4, HSPB8, PSKH1, ITPKC, NHSL3, CLTB, TMEM79, ZC3H7B, CCDC9, TRIM26, PHRF1, PTBP1,
MAP1LC3A, SCX, TRADD, MYDGF, TUSC1, SDF4, CAVIN1, ZFAND3, PRKD2, TBX15, R3HDM4, AURKAIP1, SAMD4B, CDR2L, ARHGEF10L, ADRA2A, ARID1A, H4C6, PLD3, RNF187, PLEKHM2, FURIN, SUPT5H, RARG, PTP4A3,
CENPB, AP2M1, DVL3, ARF5, LRP10, CDKN2C, SHC2, RP11-1094M14.8, PPP5C, FKBP2, PPDPF, MAML1, MAP3K3, ZMIZ2, OAZ1, IP6K1, ATP13A2, MLLT1, MAF1, DUOX2, RNH1, LRCH4, MYH14, CAPN13, DTX3,
JUP, BOK, STK40, DUOXA2, NHERF1, MAP3K6, TAGLN2, PRPF19, DUOXA1, ENG, ZYX, SNX12, PPP6R1, BAG6, CH17-262H11.1, TMED9, PCGF2, ZNF628, AAMP, ZFHX3, ZNF513, FOSL2, FAM53B, TSPO, CDKN2A,
CLTA, TGM2, CCN4, DTX2P1, SART1, BASP1, SH2B2, UBE2J2, TCF3P1, FBRSL1, ATXN7L3, TKT, LLNLF-173C4.2, SLC2A4RG, CLDN4, COL3A1, TWF2, CCDC102A, MEIS3P1, SACK1H, DLX5, DAPK3, VGLL4, SSBP3, CDIP1,
MUC4, NDUFS6, SECTM1, ACAP3, CASZ1, CFL1, TLX2, TGFB1I1, IKBKGP1, POU3F3, ARMCX2, E2F3P1, ENDOG, HRAS, RP11-706C16.13, FAAH, PAK4, PGAP6, IGLV2-18, JOSD2, SHB, JUND, PKN1, PLD2, EPHX1,
ZBTB4, EPHB3, TEAD2, POLR2L, CD81, MAP1S, SIX2, TRAPPC1, LLNLF-176F2.1, ADRM1, CORO1B, BCL7B, PTPN23, UBTF, XAGE1A, BAX, H4C13, BRPF3, PLXNB2, STMN3, GNA12, DTX2, NRBP1, URM1, ANAPC2

Transcription factor: ZNF703 (zinc finger protein 703)
